Organism: Drosophila melanogaster
Source: Alliance of Genome Resources curated wild-type expression

Genes expressed here (1):
- amon (amontillado): (third instar larval stage, in situ reporter) PMID:27749829

Structure: larval TrpA1 VAL neuron
Neuron that expresses TrpA1 and has a cell body in the lateral part of the anterior region of the larval ventral nerve cord.
Identifier: FBbt:00047262
Parent terms: is a larval TrpA1 neuron; is a larval CNS neuron
